Gene list: establishment of endothelial barrier
Species: Homo sapiens
Database: Harmonizome dataset GO Biological Process Annotations
Description: The establishment of a barrier between endothelial cell layers, such as those in the brain, lung or intestine, to exert specific and selective control over the passage of water and solutes, thus allowing formation and maintenance of compartments that differ in fluid and solute composition. (Gene Ontology, GO_0061028)
Link: http://amigo.geneontology.org/amigo/term/GO:0061028
Set type: biological process
Association: gene-biological process associations from curated gene annotations
Measurement: association by literature curation

Genes (25):
MSN, TJP1, F2RL1, RAB1A, MYADM, RAP2C, PDE2A, F11R, RDX, RAP2B, RAPGEF2, RAPGEF3, RAPGEF6, RAP1B, RAPGEF1, PPP1R16B, RAB1B, EZR, ICAM1, RAP1A, MARVELD2, TJP2, PDE4D, AFDN, SOX18
